Organism: Homo sapiens
Source: Enrichr library Rummagene signatures
Set type: gene sets mined from supplementary tables of open-access papers
Resource: https://rummagene.com/

Labelled up (158):
ABCA1, ABCE1, ADNP2, ALG10, ALG10B, ALKBH8, ALPK3, ANKRA2, AP1AR, ARHGAP11A, ARL5B, ATAD1, ATF1, B4GALT6, BCLAF1, BLTP3A, BMI1, BNC1, BRAP, BRD1, CAMK2N1, CBS, CCDC174, CCNT2, CELSR3,
CENPU, CHD1, CHD5, CHD7, CHML, CLCF1, COMMD3-BMI1, CRCP, CYLD, DDIT4, DESI2, DMTF1, DYRK1A, DZIP1L, E2F7, EIF5, EPC2, ERMAP, FBXL14, FIGNL1, FOXK1, FOXRED1, GAN, GMEB2, GOLGA1,
GORAB, GPCPD1, GPT2, GRB10, HAUS2, HCLS1, HECTD2, HNRNPA3, HOXD8, ING5, INTS2, IRS2, JDP2, KCNAB1, KDM6B, KLF11, KMT2C, LONRF1, LRRC15, MAFG, MATR3, MIMS2, MIS12, MMGT1, MSANTD4,
MYBL2, MYLIP, NANP, NR1D2, NRBF2, NT5C3A, NUP58, PCGF6, PDE4D, PDPR, PER2, PER3, PFKFB4, PRRT2, PTP4A1, PTPDC1, PUM2, PYROXD1, RAPGEF6, RBAK, RBM33, RBSN, RCAN1, RND3, RNF114,
RRAGD, SERPINE1, SETD4, SLC25A34, SLC5A11, SLC6A9, SLC7A11, SLC7A5, SLC9A8, SLF2, SNX16, SPON1, SYBU, TADA2B, TBC1D20, TMEM209, TMEM79, TMEM87A, TNFRSF10A, TNFRSF10B, TNFRSF10C, TNFRSF10D, TRIB3, TSEN15, TSPYL4,
TTC39A, UBE2J2, UBN2, USP37, WBP4, WDR43, WHAMM, YEATS4, YOD1, ZBTB34, ZBTB46, ZC3H12C, ZCCHC14, ZCCHC4, ZDHHC11, ZDHHC11B, ZFAND1, ZFX, ZIK1, ZNF267, ZNF268, ZNF473, ZNF48, ZNF484, ZNF551,
ZNF605, ZNF770, ZNF836, ZNF841, ZSCAN12, ZSCAN29, ZXDA, ZXDB

Gene list: PMC4965549-10.1074 M116.733733 jbc.M116.733733-2.xlsx-miR-30 Predicted Targets-Up 24H
Study: PMC4965549
